Factor: Pawr (pro-apoptotic WT1 regulator)
Species: Mus musculus
Database: ChIP-Atlas target genes
Method: ChIP-seq peaks within 1 kb of the transcription start site, averaged over public experiments; at most 1,000 genes are listed

Genes ranked by mean peak score (7):
Rps29, Mdm2, Crebzf, Plekhg1, Asmt, Sspn, Slc35e3
